Organism: Homo sapiens
Source: DisGeNET, all sources
Class: Disease or Syndrome

Score 0.3 or more (10):
- ADIPOQ (adiponectin, C1Q and collagen domain containing)
- LEP (leptin)
- LEPR (leptin receptor)
- FGF2 (fibroblast growth factor 2)
- MBL2 (mannose binding lectin 2)
- SOD2 (superoxide dismutase 2)
- CYP19A1 (cytochrome P450 family 19 subfamily A member 1)
- SIRT3 (sirtuin 3)
- AR (androgen receptor)
- INSR (insulin receptor)

Score 0.1 to 0.3 (55):
- BNIP3L (BCL2 interacting protein 3 like)
- GCK (glucokinase)
- GPX1 (glutathione peroxidase 1)
- IGF1R (insulin like growth factor 1 receptor)
- MET (MET proto-oncogene, receptor tyrosine kinase)
- PPARG (peroxisome proliferator activated receptor gamma)
- MIR133A1 (microRNA 133a-1)
- CDKAL1 (CDKAL1 threonylcarbamoyladenosine tRNA methylthiotransferase)
- KCNJ11 (potassium inwardly rectifying channel subfamily J member 11)
- IGF2BP2 (insulin like growth factor 2 mRNA binding protein 2)
- MTOR (mechanistic target of rapamycin kinase)
- FBN1 (fibrillin 1)
- CLCNKB (chloride voltage-gated channel Kb)
- CRP (C-reactive protein)
- NKX2-5 (NK2 homeobox 5)
- FGF8 (fibroblast growth factor 8)
- FGFR1 (fibroblast growth factor receptor 1)
- GAS1 (growth arrest specific 1)
- GJA1 (gap junction protein alpha 1)
- GLI2 (GLI family zinc finger 2)
- HNF4A (hepatocyte nuclear factor 4 alpha)
- IL6 (interleukin 6)
- IL10 (interleukin 10)
- INS (insulin)
- IRS1 (insulin receptor substrate 1)
- MTNR1B (melatonin receptor 1B)
- NODAL (nodal growth differentiation factor)
- OTX2 (orthodenticle homeobox 2)
- PTCH1 (patched 1)
- RBP4 (retinol binding protein 4)
- SHBG (sex hormone binding globulin)
- SHH (sonic hedgehog signaling molecule)
- SIX3 (SIX homeobox 3)
- SLC12A3 (solute carrier family 12 member 3)
- SOX2 (SRY-box transcription factor 2)
- SOX3 (SRY-box transcription factor 3)
- TCF7L2 (transcription factor 7 like 2)
- CRIPTO (cripto, EGF-CFC family member)
- TGIF1 (TGFB induced factor homeobox 1)
- TNF (tumor necrosis factor)
- ZIC2 (Zic family zinc finger 2)
- LZTR1 (leucine zipper like post translational regulator 1)
- HESX1 (HESX homeobox 1)
- FOXH1 (forkhead box H1)
- TRIP11 (thyroid hormone receptor interactor 11)
- ARNT2 (aryl hydrocarbon receptor nuclear translocator 2)
- DLL1 (delta like canonical Notch ligand 1)
- CDON (cell adhesion associated, oncogene regulated)
- SUFU (SUFU negative regulator of hedgehog signaling)
- ERGIC1 (endoplasmic reticulum-golgi intermediate compartment 1)
- FUZ (fuzzy planar cell polarity protein)
- TRIM8 (tripartite motif containing 8)
- VANGL1 (VANGL planar cell polarity protein 1)
- DISP1 (dispatched RND transporter family member 1)
- PROKR2 (prokineticin receptor 2)

Score below 0.1, mostly text-mined (584):
FABP4, IGF1, RARRES2, SLC2A1, FGF21, RETN, FTO, CAT, CDKN2A, GCG, IGF2, IL1B, SLC2A4, VEGFA, SLC30A8, AKT1, KCNQ1, PAPPA, GCKR, LPL, PIK3CD, VDR, CAPN10, AHSG, HLA-DQB1,
CXCL8, PIK3CA, PIK3CB, PIK3CG, PPARA, HNF1A, PPARGC1A, GLS2, ANGPTL8, ADRB3, AFM, ALB, SLC29A1, GPT, ICAM1, NOS3, SERPINE1, PGF, IRS2, MIR137, LOC102723407, ADM, AGER, CETP, CRY2,
EGF, ESR1, F2R, GH1, GH2, GIP, HP, KDR, LCN2, LDLR, MC4R, MIF, MTHFR, ENPP1, PRLR, PTX3, SLC6A4, SREBF1, TERC, TGFB1, TLR4, TXN, VCAM1, PER2, LIPG,
TXNIP, SLC30A10, HIF3A, SPX, MIR222, ABCA1, ACACA, ACP1, ADA, ADCY5, ADRA2A, AGA, ANPEP, APCS, APOA1, AQP9, AVP, BCL2, CASP3, CD36, CDKN2B, CSH1, CSH2, DPP4, PTK2B,
FOXO1, FOXO3, FOLR1, GAD1, GC, GLP1R, GNAO1, GOT2, GSTM1, GSTP1, GSTT1, HHEX, HLA-DQB2, HLA-G, HMGB1, IAPP, IFNG, IGFBP3, PDX1, LGALS1, LIPE, MMP8, MTNR1A, NHS, NUCB2,
PAX4, PON1, PPARD, PPIA, PRKAA1, PRL, PTH, MOK, ROS1, SELENOP, SLC2A2, SLC2A3, SOD1, STK11, ABCC8, TIMP1, TLR2, VIP, FCN3, ABCG1, BMS1, FGF19, NAMPT, ATP6AP2, HMG20A,
FBXO8, FETUB, IL37, SLC27A6, ADIPOR1, ANGPTL4, MEG3, PNPLA2, HAMP, FBRS, EHMT1, MFSD2A, NLRP3, NRG4, MIR20A, MIR223, MIR29B1, MIR29B2, MIR330, ZGLP1, DALIR, SERPINA3, ABO, ACTB, ACTG1,
ACTG2, ADCYAP1, ADK, ADORA2B, ADRB1, AGRP, AGT, AGTR1, APLNR, NR0B1, ALAD, AMBP, AMH, BIN1, ANGPT2, ANXA1, ANXA2, APOB, APOC3, ARNT, BMAL1, ASCL1, B2M, BAX, BDNF,
BGLAP, BID, TSPO, CALM1, CASP8, CASR, CAV1, CCNG2, MS4A3, CD86, CD34, CD44, CD59, CD68, CDK1, CDH5, CDK4, CEACAM8, CHRM3, CLCN2, CLU, CLK1, CMKLR1, ABCC2, COL6A2,
CORT, CPA1, CREB1, CTF1, CTSB, CX3CR1, CYBB, CYP1B1, CYP7A1, CYP24A1, DAPK3, DCN, ACE, DCX, DDIT3, DSPP, DUSP9, E2F1, EGR1, ELF5, EZH2, F3, FABP2, FASN, FCN2,
FGB, FGF13, FGR, FOXC2, FLOT2, FLT1, FN1, FOLR2, G6PC1, GAD2, GATA3, GCHFR, MSTN, GFAP, GHR, GHSR, GIPR, GLO1, GNAS, GNB3, CMKLR2, GRB14, NR3C1, GSR, GSTA1,
GYS2, GZMM, HDAC2, HFE, HIF1A, HLA-A, HLA-DQA1, HLA-DRB1, HMGCR, FOXA2, HOXD13, HRC, HSD11B1, HSD11B2, HSPA4, HSPG2, HTC2, HTR2A, HTR2B, IGFBP1, IGFBP2, IGFBP4, IL1R1, IL1RN, IL4,
IL12A, IL15, IL17A, IL18, CXCL10, INSIG1, ITGAX, KCNB1, KISS1, LCT, LDHA, LHCGR, FADS1, FADS3, LMNA, LNPEP, LUM, SH2D1A, SMAD2, MECP2, MEN1, MEST, MGAT1, MGAT2, MMP9,
MNAT1, MT-CO2, MT-ND1, MTR, RNR2, MYD88, NEUROD1, NFE2L2, NOS1, NOS2, NOTCH2, NPPB, OGG1, OLR1, SERPINB2, PAK1, PCK1, PDE6A, PECAM1, VIT, PGM1, ABCB1, PITX3, PLG, PLIN1,
PLTP, POLR2G, POMC, POU5F1, PRKAA2, PRKAB1, MAPK8, PROX1, PTBP1, PTEN, PTGFRN, PTGS2, PTPRC, PTPRN, PVT1, RAP1A, REN, ROCK1, RPS6KB1, RPS14, RREB1, RXRA, RXRG, S100A9, TSPAN31,
SAT1, SCD, CCL2, SDHC, SELE, SFRP4, SFTPB, SFTPC, ST3GAL4, SLC7A1, SOAT1, SOS1, SPARC, SREBF2, SSR1, STAT3, STAT5A, TAGLN, TBL1X, HNF1B, GCFC2, TRBV20OR9-2, TRG, PRDX2, TERT,
TFRC, TG, TGFBR1, THBD, TIMP3, TLE1, TSPAN8, TPH1, TPO, TRPC3, TTN, UBE2E2, COL14A1, VIPR1, VIPR2, VPREB1, VTN, LAT2, WFS1, ZNF236, PLA2G7, ANC, PICALM, AOC3, DGAT1,
CCN4, CDK5R1, APLN, PER3, CDC123, CCRL2, ARTN, SLC7A7, EBAG9, MSC, CD163, NTN1, ABCG2, FHL5, ADAMTS4, GDF15, VPS26A, CLOCK, NFE2L3, SH3PXD2A, HDAC4, ARHGEF11, MFN2, EBI3, CALCRL,
PRG4, RAMP3, FSTL3, CITED2, FST, PAIP1, OGA, NFAT5, UTS2, SDS, SLC27A2, ESM1, ADAMTS5, SLC2A6, ACOT7, MGLL, COBLL1, VASH1, PLXND1, LPIN1, DICER1, SIRT1, QPCT, ACOT11, PRPF31,
RNU1-1, B3GAT1, MCAT, LGALS13, CD209, TAS2R9, SOST, GAL, ABHD5, CYB5R4, PLAC8, UBR5, GDE1, ARID4B, FAM3B, NANS, DGCR8, TET2, RNLS, USE1, SLC2A9, LGALS14, MEPE, ADAMTS9, CAMK1D,
APMAP, G6PC2, PTBP2, CXCL16, HPSE2, PAPPA2, STRA6, SLC26A6, UBE2Z, ADIPOR2, LIN28A, HKDC1, SCUBE1, PNPLA3, INO80B, PROK1, IL38, INSM2, CDCA5, TRIM9, APOA5, ARAP1, CYP2R1, RBM45, LYPD6,
SLCO6A1, TRPM6, IL34, KLB, LINGO2, SLC16A11, PIKFYVE, UNC5B, FNDC5, ST6GALNAC3, UTS2B, OR10A4, FFAR4, ACTBL2, GSTK1, C5orf34, SLC27A1, MALAT1, PCBP1-AS1, MIR132, MIR143, MIR146A, MIR155, MIR15A, MIR15B,
MIR183, MIR195, MIR19A, MIR19B1, MIR21, MIR210, MIR221, MIR23A, MIR27A, MIR33A, MIR96, MIR98, POTEKP, MIR335, MIR342, MIR345, MIR323B, MIR410, MIR494, MIR518D, MIR503, MIR508, POTEM, POU5F1P3, POU5F1P4,
LOC646736, MIR657, C20orf181, DIP, MIR1243, MIR4273, LINC01672, MICA, UPK3B

Disease: Gestational Diabetes
UMLS: C0085207
